Goiter
Homo sapiens, Harmonizome dataset DISEASES Text-mining Gene-Disease Association Evidence Scores 2025

Enlargement of the THYROID GLAND that may increase from about 20 grams to hundreds of grams in human adults. Goiter is observed in individuals with normal thyroid function (euthyroidism), thyroid deficiency ( HYPOTHYROIDISM), or hormone overproduction ( HYPERTHYROIDISM). Goiter may be congenital or acquired, sporadic or endemic ( GOITER, ENDEMIC). (Experimental Factor Ontology, EFO_0004283)

Set type: disease
Association: gene-disease associations from automated text-mining of biomedical literature
Measurement: association by text-mining

Genes (434):
TG, TSHR, TPO, SLC26A4, SLC5A5, PTH, THRB, PAX8, SERPINA7, DUOXA2, TRH, IYD, RET, FOXE1, NKX2-1, BRAF, DUOX2, DICER1, IGF1, LGALS3, TXNRD2, TSHB, SLC16A2, ATP5PO, SLC26A7,
PXDN, PXDNL, KRT19, DUOXA1, INS, FOXI1, DIO2, PRL, POMC, THRA, GJB2, TPCN1, NCOA4, SST, ALB, PTEN, DUOX1, CRP, NRAS, GNAS, SHBG, PTPN22, MEN1, TERT, HRAS,
TP53, SLC26A2, PTCH1, CD4, CEACAM5, IL6, SECISBP2, TNFRSF25, GPT, NCAM1, CHGA, TTR, NKX2-5, KRT7, KCNJ10, SYP, IFNG, SLC16A10, PIK3CA, PPARG, EIF1AX, AKT1, KCNJ18, NR2C2, SLC5A8,
CTLA4, SLCO1C1, CD8A, C6orf15, BGLAP, KRAS, GPX3, PRKAR1A, ESR1, TNF, IL2, TRHR, SLC26A8, PIK3CG, TGFB1, CCND1, LEP, GHRH, IL1B, CD34, BCL2, PIK3CB, MME, GPX2, PIK3CD,
NTRK1, IFNA1, GLIS3, CTNNB1, ACE, SLC26A9, ATP4A, MTOR, ATP12A, SLC26A3, CD5, KRT20, CGA, GPX7, IFNA13, OTOF, GJB6, GPX8, IFNA16, IFNA7, IFNA14, IFNA10, IFNA21, KLLN, IFNA8,
IFNA6, GPX5, IFNA5, GPX6, IFNA4, PROP1, IFNA17, IGF1R, IFNA2, KIT, CDC73, MYO15A, CASR, MYO7A, REN, CD40, SSTR2, HLA-DQA1, SRGAP1, GAPDH, HHEX, HLA-DRB1, FOXP3, ENO2, NT5C1B-RDH14,
FCRL3, NT5C1B, F2, IL17A, PCNA, IL4, IGFBP3, CLCN5, DROSHA, SLC26A1, CDKN1B, ICAM1, ACTB, EGFR, ESR2, TMC1, CDH23, CCDC6, DIO1, DIO3, EGF, SELENOP, SLC26A5, IL1A, IL10,
PRKACG, FASLG, PRKACB, PRKACA, TNFRSF10A, SELENOS, GCG, GAST, SLC4A7, F3, AIRE, PDE8B, CDH1, ALK, NF1, ANO1, NOMO3, NOMO2, KCNQ1, GHR, SLC4A8, NOMO1, POU3F4, PECAM1, GJB3,
CD1E, POU1F1, CD1A, CKMT2, EDNRA, CD1B, FGF2, CXCL8, CKB, CKMT1B, GPT2, CKM, LHFPL5, AFP, SDHD, SLC26A11, CFTR, CXCL10, BSND, CD274, NUDT10, SSTR5, MYC, AVP, KCNE1,
TMEM127, CD68, CDCA8, CD1C, CD99, FGF7, TMPRSS3, STRC, FGF10, WHRN, SLC26A6, PGR, CD99L2, FLCN, SDHB, NTRK3, KEAP1, LPO, CD1D, LHX3, IGF2, TNFRSF10B, SLC30A10, IGSF1, B2M,
C14orf93, SAPCD1, GH1, HABP2, AMH, PTHLH, PIK3C2A, STAT3, GHRL, KCNQ4, ERBB2, PTPRC, SLC30A8, PIK3C3, GNRH1, PTPRN, CITED1, EZH1, CRH, KRT5, CAPZB, CASP3, FGF3, WFS1, HESX1,
MPO, MB, CDX2, JUN, GCM2, INSR, PJVK, FGF4, FGF6, TECTA, FN1, ATM, ATP6V1B1, CD19, FGF18, NFE2L2, FGF20, OTOA, FGF17, KDR, RASSF1, FGF8, FGF22, FGF16, DNAH8,
CHEK2, PDPN, SRC, FGF5, FGF9, FLT1, GATA3, TGM2, EYA1, GRXCR1, EDNRB, VWF, RNASET2, MYH14, MSH2, CD28, DPP4, MET, MUC1, BRCA1, PTTG1IP, CDKN2A, HIF1A, SOX10, HLA-B,
FCGR3B, CCL2, IL13, KCNE2, USH1C, LRP2, PRTN3, ACE2, NCOR1, MMP9, HLA-A, FLNB, FCGR3A, MAPK3, VEGFC, PCDH15, PMS2, HP, PDCD1, BCL6, BAX, IL2RA, SCN4A, CSH1, CD80,
PRDX5, SERPINA1, FOS, EDN1, IL16, MAF, HMGA2, TMPRSS4, PATZ1, PDIA4, TRIOBP, HLA-C, TMIE, CSH2, MSH6, CDH17, NPPB, MBIP, ADIPOQ, CASQ1, TOR1A, MYOG, CATSPER2, SERINC5, SLC2A1,
PTGS2, CACNA1S, CD44, SDHA, TSPY1, KCNE3, COL11A2, MMP2, NOX4, BRCA2, ESX1, COCH, MLH1, CXCL9, STX16, ESPN, NOL4, FGFR1, AFAP1L2, SLC4A2, TNFRSF8, DAPK1, OXT, WRN, SRRM2,
TIMM44, BTN1A1, CD40LG, BCHE, SLC4A1, ZFP1, DGCR8, OTOGL, STRN, ADGRV1, GC, CYP1A1, TRPV5, SMAD9, B4GALNT3, IL22, CSF3, GH2, CSF2, TACSTD2, STT3A, GPR101, SLC12A3, HLA-G, KCNA3,
SERPINE1, CCK, IL5, GSR, MT1E, SLC2A2, DRC4, HSP90AA1, AGT
